Organism: Homo sapiens
Source: ChEA3 tissue library, pancreas
Content: genes co-expressed with the factor in samples of this tissue

Co-expressed genes (300):
PXYLP1 SIAH3 GRIN2B ZNF670-ZNF695 ZNF333 B4GALNT2 AGBL1 SPMIP8 ANKRD20A19P NTRK3 AC008132.13 ZNF200 PLA2G4E KLHL33 CFAP92 CDH8 GADL1 NEGR1 RP11-12A20.6 CNGB1 AC008072.1 AKR1B15 CECR7 ABCD1P2 CALN1
OR9G3P RP11-536C10.21 DNAH11 RP11-726G1.1 RP11-402K9.1 SHISA9 MOBP SPATA31E2P KCNV1 ERVW-1 USP17L2 CT476828.21 CT476828.5 SLCO1A2 HLA-L SEC14L3 SLC14A2 CCDC125 PATE4 RP11-104C4.2 CAPS2 KATNAL2 USP17L23 SPATA31A3 KLRD1
ZAN TTC34 OR11A1 CT476828.20 DLGAP2 FAM90A2P KLF8 KYNU TBC1D29P DNM1P34 IGFL4 ABCA9 RP11-169L17.3 STAC2 APOL4 ANTXRL ROCK1P1 ZNF646P1 RP11-74M13.4 FGF13 GALR1 SFTPB SLC2A5 RP5-1000K24.2 SLC7A15P
INO80C SUCLG2P4 RP11-395L14.13 MYCLP2 LMAN1L CYB5R5 MYORG AL023806.1 USP17L15 KIAA2012 EPS15P1 RP11-432M8.5 ACSM5P1 RP11-10O17.1 TBC1D3P5 USP6 HNRNPA1P54 SPATA31E1 CHP2 POU2AF1 SPATA31B1P MARCKSL1P2 FPGT-TNNI3K MGAT4C ALG11
CTCFL NOBOX OR7E94P RARRES2P7 REXO1L6P LRTM2 KCNB1 GOLGA8R DMRTC2 RP11-822E23.6 STK33 RGR ZNF470 TCP10L3 CYB5R4 ATXN3 ADH4 SHC4 RGSL1 RP5-1063M23.3 CCDC144NL WDR89 RP11-863N1.4 SLC22A25 AC009299.4
OR4A21P BX004987.1 TPH2 CACNB4 MYO15A AZGP1P1 C4BPB KASH5 RP11-9J18.1 TUBB8 ACSM2B TEX9 FOXD4L5 MTND2P20 PTCHD1 SLC6A10P SLC5A5 ABCC11 CPN2 TOGARAM2 CICP11 PAX1 ZKSCAN3 REXO1L1P BCRP2
COL20A1 SERPINA13P PPP1R26P2 OR14C36 LECT2 RP11-114H7.2 MED9 CHAT PCSK5 CH507-254M2.6 OR10U1P TTC7B TPCN2 KIR3DX1 CYP4A11 RP13-580B18.2 CMSS1 DNM1P51 DUX4L34 C12orf60 WTIP CSMD1 ABCA6 KLK3 SULT1C5P
TTC24 NPAP1P4 OTOG CLUHP11 USP17L7 RP11-232A1.2 CETN1 DYNAP LRRTM4 KIN AC105342.1 MPP4 SPATA31D2P SHANK1 DNAJB8 SLC29A4P2 HLA-DQA1 FAM169BP RP11-548K12.5 HTRA4 ZNF562 PLA2G2F PATE2 PCDHA4 CORIN
ZC3H11D CAMK2A SLC27A5 OR2T27 C16orf78 ACSM2A SPATA31D5P DUX4L26 SLC24A4 C12orf76 CES3 GOLGA2P11 ZIC4 MYO5BP3 KRT71 DNAAF4 COL28A1 POLR1HASP MYH13 RP11-307A17.2 SMG1P7 RP11-646I6.3 GOLGA8F HERC2P4 LPA
OR5D15P SIGLEC21P ANKLE1 MCF2L2 KCNA1 PRR20A PRR20B PRR20D PRR20E MOXD2P ZNF519 MRPS5 NUP210P1 HELB FERRY3 UTS2B PRDM13 RP11-452D2.2 MAS1 CKBP1 PES1P1 SAG RBM22P6 CYP2E1 SPATA31D1
TUBB8P5 AC136616.1 LILRB5 MED15P7 RDH16 SCN2B RP11-455G16.1 RP11-813B8.1 CLUHP5 LINC00680 CASP10 TBC1D28 SLC22A20P MTRFR CFAP251 AP1M1 RP11-989E6.11 RP11-775L16.1 RPL3L NOS2P3 COL19A1 OLA1P3 WSCD1 BPIFA3 SPATA31A7
FP325317.1 EFCAB12 CYP4A22 ABCB10P1 KCNT1 ACBD7 GSTO2 AC002523.1 RILPL2 KHDC1 PRR20C DMBT1L1 TPD52L1 AC005034.2 IGKV2D-14 RP11-124L9.2 BCRP3 C1QTNF9 SIRPB1 ALG9 IRX6 CICP8 PRDM7 DUX4L45 RP11-21C4.5

Transcription factor: LHX9 (LIM homeobox 9)
